Set: establishment of monopolar cell polarity
Species: Homo sapiens
Database: Harmonizome dataset GO Biological Process Annotations
Description: The specification and formation of monopolar intracellular organization or cell growth patterns. Monopolar cell organization is directional organization along an axis. (Gene Ontology, GO_0061162)
Link: http://amigo.geneontology.org/amigo/term/GO:0061162
Set type: biological process
Association: gene-biological process associations from curated gene annotations
Measurement: association by literature curation

Genes (12):
- EZR (ezrin)
- FOXF1 (forkhead box F1)
- FOXJ1 (forkhead box J1)
- GBF1 (golgi brefeldin A resistant guanine nucleotide exchange factor 1)
- LAMA1 (laminin subunit alpha 1)
- MAP1B (microtubule associated protein 1B)
- PRKCI (protein kinase C iota)
- PTK7 (protein tyrosine kinase 7 (inactive))
- RAP2A (RAP2A, member of RAS oncogene family)
- SCRIB (scribble planar cell polarity protein)
- SYNE4 (spectrin repeat containing nuclear envelope family member 4)
- TCF15 (transcription factor 15)
